Gene-disease associations from all sources, text mining included, DisGeNET
Organism: Homo sapiens
Each line gives the genes, then the name.

SCN9A -> Scalp pain
ISG20, JUN, JUNB -> Scalp psoriasis
APOC1, STS, LMNA, ABCA12 -> Scaly skin
EXT1, EXT2 -> Scapular exostoses
CAPN3, TTN, TRPV4, TTN-AS1 -> Scapular muscle atrophy
GSC -> Scapulohumeral synostosis
TRPV4, SMN1, SMN2 -> Scapuloperoneal Form of Spinal Muscular Atrophy
DES -> Scapuloperoneal Syndrome, Neurogenic, Kaeser Type
MYH7, POMT2, PLEKHG5, TRPV4 -> Scapuloperoneal amyotrophy
MYH7, FHL1, ACTA1 -> Scapuloperoneal myopathy
DES, FHL1, MYH7 -> Scapuloperoneal weakness
GAST, GALNS, PAGR1, GLS -> Scarlet Fever
HLA-A, CFI, RPGR, SH3BP2 -> Scarred macula
NFIX, CLEC3B, GNPTAB, CD38, COL1A2 -> Scheuermann's Disease
PHF6 -> Scheuermann-like vertebral changes
PTCH1 -> Schilbach-Rott Syndrome
NAGA -> Schindler Disease, Type I
NAGA -> Schindler Disease, Type II
NAGA -> Schindler Disease, Type III
SETBP1, SKI, MMP9, RPS6KB2, IL1RAPL2 -> Schinzel-Giedion syndrome
CAD, CFH, CFHR1, CFHR3, ADAMTS13 -> Schistocytosis
SERPINA1 -> Schistosomal splenomegaly
DRD2 -> Schizoid Personality Disorder
COMT -> Schizophrenia Spectrum and Other Psychotic Disorders
CNR1, ABO, LIF -> Schizophrenia, Disorganized
MAP6 -> Schizophrenia-like symptoms (uncommon)
CNTF, SLC6A3 -> Schizophrenic psychoses
CHRM4 -> Schizophreniform Catatonia
BDNF -> Schizophreniform psychosis NOS
SLC35D1, INPPL1 -> Schneckenbecken dysplasia
EGFR, CDKN2A, KRAS, MT2A, H3P10 -> Schneiderian papilloma
CTTN -> Schneiderian papilloma, inverted
NF2 -> Schwannoma, Acoustic, Bilateral
AXL, NF1, WT1, EED, SUZ12 -> Schwannomatosis, Plexiform
ANKH, GJA1, ANK1 -> Schwartz-Lelek syndrome
CALCA, RARA, RARB, RXRA -> Sciatic Nerve Palsy
CALCA, RARA, RARB, RXRA -> Sciatic Neuritis
STAT3 -> Sciatic nerve compression
MYRF, TMEM258 -> Scimitar Syndrome
EBP, NINL -> Scleral abscess
